# CARISOPRODOL

Organism: Homo sapiens
Source: Probes & Drugs

Targets (12):
- GABRG2 (gamma-aminobutyric acid type A receptor subunit gamma2): modulator
- GABRB2 (gamma-aminobutyric acid type A receptor subunit beta2): modulator
- ADRA1A (adrenoceptor alpha 1A): biochemical pActivity 4.88
- GABRA3 (gamma-aminobutyric acid type A receptor subunit alpha3): modulator
- GABRA5 (gamma-aminobutyric acid type A receptor subunit alpha5): modulator
- NFKB1 (nuclear factor kappa B subunit 1): biochemical pActivity 4.85
- CHRM1 (cholinergic receptor muscarinic 1): biochemical pActivity 7.0
- TSHR (thyroid stimulating hormone receptor): biochemical pActivity 6.2
- CYP3A4 (cytochrome P450 family 3 subfamily A member 4): biochemical pActivity 4.9
- LMNA (lamin A/C): biochemical pActivity 8.25
- GABRA1 (gamma-aminobutyric acid type A receptor subunit alpha1): activator, modulator
- TDP1 (tyrosyl-DNA phosphodiesterase 1): biochemical pActivity 6.1
